# PCA 4248

Organism: Homo sapiens
Source: Probes & Drugs

Targets (5):
- ALDH1A1 (aldehyde dehydrogenase 1 family member A1): biochemical pActivity 4.45
- MAPT (microtubule associated protein tau): biochemical pActivity 4.9
- PTAFR (platelet activating factor receptor): antagonist; biochemical pActivity 6.42
- RECQL (RecQ like helicase): biochemical pActivity 5.05
- RORC (RAR related orphan receptor C): biochemical pActivity 4.62
